microRNA set: NONHSAG017565
Species: Homo sapiens
Database: miEAA, NPInter precursor

microRNAs (3):
- hsa-mir-181c
- hsa-mir-181d
- hsa-mir-320a
